Organism: Homo sapiens
Source: Gene Ontology annotations
Aspect: biological process
Further genes annotated only to more specific terms: 1291
Evidence codes: IEA electronic annotation

Genes annotated directly: involved in, IEA (15):
- CCN1 (cellular communication network factor 1)
- RUNX1 (RUNX family transcription factor 1)
- BMP6 (bone morphogenetic protein 6)
- QKI (QKI, KH domain containing RNA binding)
- ZBTB16 (zinc finger and BTB domain containing 16)
- ACVR1 (activin A receptor type 1)
- IL34 (interleukin 34)
- ADD1 (adducin 1)
- PIK3CD (phosphatidylinositol-4,5-bisphosphate 3-kinase catalytic subunit delta)
- BMPR2 (bone morphogenetic protein receptor type 2)
- PRKCA (protein kinase C alpha)
- LIF (LIF interleukin 6 family cytokine)
- ACVRL1 (activin A receptor like type 1)
- BMP7 (bone morphogenetic protein 7)
- TNN (tenascin N)

GO term: regulation of multicellular organismal development
Any process that modulates the frequency, rate or extent of multicellular organismal development.
Identifier: GO:2000026
Parent terms: is a regulation of developmental process; is a regulation of multicellular organismal process
Regulates: regulates multicellular organism development
Child terms with annotated genes: regulation of epithelial cell differentiation (146); regulation of skeletal muscle tissue regeneration (10); regulation of embryonic development (81); regulation of hair follicle development (13); regulation of nervous system development (340); regulation of heart growth (60); regulation of cartilage development (51); regulation of biomineral tissue development (90); regulation of vasculature development (360); regulation of bone development (7); regulation of lactation (3); regulation of hemopoiesis (373); regulation of epithelial tube formation (9); regulation of female gonad development (6)
